# Growth hormone signaling

Organism: Homo sapiens
Source: INOH, ConsensusPathDB

Genes (10):
- CSH1 (chorionic somatomammotropin hormone 1)
- SOCS1 (suppressor of cytokine signaling 1)
- PTPN11 (protein tyrosine phosphatase non-receptor type 11)
- SOCS2 (suppressor of cytokine signaling 2)
- STAT5B (signal transducer and activator of transcription 5B)
- GHR (growth hormone receptor)
- GH1 (growth hormone 1)
- STAT5A (signal transducer and activator of transcription 5A)
- JAK2 (Janus kinase 2)
- SOCS3 (suppressor of cytokine signaling 3)
